Gene list: Saphenous_vein
Species: Homo sapiens
Database: Enrichr library Jensen TISSUES
Set type: genes or proteins expressed in a tissue or cell type
Resource: http://tissues.jensenlab.org/

Genes (17):
BLOC1S2, EDN3, KNG1, MMP2, HTR1B, PLAT, NOS3, OR7D4, RP11-94A24, HTR7, MMP9, LDB3, PARVA, EDNRB, EDN1, KANTR, SERPINE1
